Organism: Homo sapiens
Source: Gene Ontology annotations
Aspect: molecular function
Evidence codes: IBA biological aspect of ancestor; IDA direct assay; IEA electronic annotation; ISS sequence or structural similarity

Genes annotated directly (2):
- LARGE1 (LARGE xylosyl- and glucuronyltransferase 1): enables, IDA PMID:22223806; IDA PMID:25279697; IBA; IEA
- LARGE2 (LARGE xylosyl- and glucuronyltransferase 2): enables, ISS; IBA; IEA

Further genes annotated to more specific terms (10):
GXYLT1, GXYLT2, POGLUT1, POGLUT2, POGLUT3, RXYLT1, UGT3A2, XXYLT1, XYLT1, XYLT2

GO term: xylosyltransferase activity
Catalysis of the transfer of a xylosyl group to an acceptor molecule, typically another carbohydrate or a lipid.
Identifier: GO:0042285
Parent terms: is a pentosyltransferase activity
Child terms with annotated genes: UDP-xylosyltransferase activity (12)
